Organism: Sus scrofa
Source: Gene Ontology annotations
Aspect: molecular function
Evidence codes: IBA biological aspect of ancestor; IEA electronic annotation

Genes annotated directly (1):
- MBOAT4: enables, IBA; IEA

GO term: serine O-acyltransferase activity
Catalysis of the reaction: a fatty acyl-CoA + L-seryl-[protein] = CoA + O-fatty acyl-L-seryl-[protein].
Identifier: GO:0016412
Parent terms: is a acyltransferase activity, transferring groups other than amino-acyl groups
